Disease: dihydrolipoamide dehydrogenase deficiency
Species: Rattus norvegicus
Database: Rat Genome Database disease ontology annotations
Description: A maple syrup urine disease characterized biochemically by a combined deficiency of the branched-chain alpha-keto acid dehydrogenase complex (BCKDC), pyruvate dehydrogenase complex (PDC), and alpha-ketoglutarate dehydrogenase complex (KGDC) and that has material basis in homozygous or compound heterozygous mutation in the DLD gene on chromosome 7q31.
Identifier: DOID:0061204
Synonyms: Congenital Infantile Lactic Acidosis due to LAD Deficiency; DLDD; DLD deficiency; DLD-RELATED DISORDER; E3 Deficiency; Lipoamide Dehydrogenase Deficiency, Lactic Acidosis due to
Parent terms: is a autosomal recessive disease; is a Congenital Infantile Lactic Acidosis; is a maple syrup urine disease
Evidence codes: ISO sequence orthology

Genes annotated directly (1):
- Dld (dihydrolipoamide dehydrogenase): ISO from CTD; ISO from OMIM; ISO from ClinVar PMID:10448086
